Organism: Homo sapiens
Source: Human Phenotype Ontology gene annotations

Genes with this phenotype in their diseases (2):
- GALK1 (galactokinase 1): Galactokinase deficiency (ORPHA:79237, very frequent)
- GALT (galactose-1-phosphate uridylyltransferase): classic galactosemia (OMIM:230400, 20/20)

Phenotype: Elevated circulating galactitol concentration
The concentration of galactitol in the blood circulation is above the upper limit of normal.
Identifier: HP:0410061
Synonyms: Elevated galactitol concentration; Elevated galactitol level; Elevated galactitol level in blood; Increased galactitol concentration; Increased galactitol level; Increased galactitol level in blood
Parent terms: is a Abnormal circulating sugar alcohol concentration
